Organism: Canis lupus familiaris
Source: Gene Ontology annotations
Aspect: biological process
Evidence codes: IBA biological aspect of ancestor; IEA electronic annotation

Genes annotated directly (3):
- RDX (radixin): involved in, IBA; IEA
- NF2 (NF2, moesin-ezrin-radixin like (MERLIN) tumor suppressor): involved in, IBA
- EZR (ezrin): involved in, IBA; IEA

Further genes annotated to more specific terms (141):
TMEM39A PIKFYVE TBC1D7 LRSAM1 CBLN1 CHMP4A SYNE1 CHMP7 STAM CNTROB ODF2L EVI5L MARCHF7 TAPT1 PIP4K2B SPAG5 HAP1 PIP4K2A PINK1 RNF4 IFT88 RBM14 CHMP2B SNX4 NUPR1
PRKAA1 ODF2 KCTD17 CEP120 PTK2B PRICKLE1 KATNIP SEPTIN7 MCIDAS LUZP1 PAN3 ZMYND10 PRKAA2 CHMP3 DRG1 SDCCAG8 SNX18 RABEP2 MTM1 RAB29 CEP97 IFT20 CHMP4C USP10 PLK1
ATG2A LRFN4 SDC1 TSG101 IQSEC2 NAT9 SPICE1 YAP1 CHMP1A LPAR1 DCDC2 NUMA1 ATG3 TPR CNOT1 SYNE2 CCDC88A SDC4 HSPA1A STIL WRAP73 SMAD4 NUP62 STX18 ENTR1
IL1RAP ARHGAP35 IFT140 RAB11FIP3 SCFD1 PTPRS KAT2A PAN2 MPHOSPH9 DYNC2LI1 CAPRIN1 RAB10 TBC1D12 TBC1D30 CAV3 LIMA1 PPP1R35 TMEM216 CEP135 CPAP RAB11A ATM CROCC ODAD3 TESK1
SAXO1 TRIM32 CHEK2 CEP295 WDR44 DYNLT2B LRRK2 SMCR8 RALB FEZ2 CDK5RAP2 KCTD10 MTOR TRAPPC12 DYNC1H1 C10orf90 GDI2 C9orf72 CEP76 CNOT6 CCDC15 NLGN1 SAXO6 MAPK15 SENP6
GRID2 SASS6 CHMP2A RNF5 ALMS1 MNS1 SNX7 CCP110 IGF2BP1 WIPI1 PHF23 A0A8I3N564 LRRC4B GSK3B ATG5 CCSAP

GO term: regulation of organelle assembly
Any process that modulates the frequency, rate or extent of organelle assembly.
Identifier: GO:1902115
Parent terms: is a regulation of organelle organization; is a regulation of cellular component biogenesis
Regulates: regulates organelle assembly
Child terms with annotated genes: regulation of cytoplasmic mRNA processing body assembly (4); regulation of centriole replication (15); regulation of cytoplasmic stress granule assembly (5); regulation of spindle assembly (21); regulation of kinetochore assembly (4); regulation of postsynaptic specialization assembly (10); regulation of cilium assembly (55); negative regulation of organelle assembly (34); positive regulation of organelle assembly (52); regulation of extracellular exosome assembly (4); regulation of cardiac myofibril assembly (1); regulation of autophagosome assembly (27)
